Myc-Max complex
Mus musculus, Gene Ontology annotations

A transcription factor complex that consists of a heterodimer of the bHLH-ZIP proteins Myc and Max.

Identifier: GO:0071943
Parent terms: is a RNA polymerase II transcription regulator complex
Aspect: cellular component
Evidence codes: IBA biological aspect of ancestor; IEA electronic annotation; IPI physical interaction; ISO sequence orthology

Genes annotated directly (4):
- Max (Max protein): is active in, ISO | part of, IPI PMID:20434984; IEA; ISO
- Myc (Myc proto-oncogene, bHLH transcription factor): part of, IPI PMID:20434984; IBA; ISO
- Mycn (Mycn proto-oncogene, bHLH transcription factor): part of, IEA; ISO
- Mycs (myc-like oncogene, s-myc protein): part of, ISO
